Organism: Homo sapiens
Source: Enrichr library Rummagene signatures
Set type: gene sets mined from supplementary tables of open-access papers
Resource: https://rummagene.com/

Labelled down (88):
RAB23 VCAN CES1 MRC2 VWA5A CES1P1 LRRC57 PSMB6 MARCHF5 RAB3GAP1 ITGA1 RIDA MRPL14 DDAH2 B3GNT3 FBLN5 ARFGEF1 ALDH1B1 LY75-CD302 SNF8 MCAM TGFB1I1 MRPL28 PCCB CSRP2
USH1C ACSL5 TMLHE NUBPL SEPTIN10 GPX2 ALDH2 NDRG2 KANK2 ERMP1 MAPRE2 SCRIB EFEMP1 ACSS2 NBN EEA1 SNTB2 ACSS1 SKIC3 CAVIN3 GTPBP10 ACOT11 SLC25A13 MRPL1 MTCH2
PCCA ACAD8 DIAPH2 LY75 LTBP4 RFTN1 AVIL LPP PRKG1 SORBS3 MRE11 AOC3 ATRX FERMT2 MRPL4 MRPS30 PTPRK ECHDC1 MRPL17 CAVIN1 HEPH CHDH RAD50 FHL1 ACOT8
DARS2 MCCC1 FBLIM1 MRPL22 GPD1L MRPL39 SLC25A12 MYH13 MRPS7 NES LTBP2 MYLK FERMT1

Gene set: PMC4782175-pr5b00847 Si 002.xlsx-Table S5-PostTranscription Down-Gene
Study: PMC4782175
